microRNA set: 12919684
Species: Homo sapiens
Database: miEAA, miRBase Pubmed precursor

microRNAs (12):
hsa-mir-106b, hsa-mir-30e, hsa-mir-99b, hsa-mir-34b, hsa-mir-130b, hsa-mir-299, hsa-mir-92a-2, hsa-mir-302a, hsa-mir-34c, hsa-mir-301a, hsa-mir-92a-1, hsa-mir-296
